microRNA set: kinetochore assembly (GO:0051382)
Species: Homo sapiens
Database: miEAA, GO Annotations indirect mature

microRNAs (118):
- hsa-miR-339-5p
- hsa-miR-4295
- hsa-miR-20a-5p
- hsa-miR-19a-3p
- hsa-miR-19b-3p
- hsa-miR-212-5p
- hsa-miR-221-3p
- hsa-miR-3153
- hsa-miR-186-3p
- hsa-miR-215-5p
- hsa-miR-4457
- hsa-miR-3198
- hsa-miR-122-5p
- hsa-miR-6863
- hsa-miR-302e
- hsa-miR-302c-3p
- hsa-miR-301b-3p
- hsa-miR-1289
- hsa-miR-519b-3p
- hsa-miR-548s
- hsa-miR-432-5p
- hsa-miR-3617-5p
- hsa-miR-93-3p
- hsa-miR-187-3p
- hsa-miR-130b-3p
- hsa-miR-186-5p
- hsa-miR-3190-5p
- hsa-miR-580-3p
- hsa-miR-324-3p
- hsa-miR-520c-3p
- hsa-miR-9-5p
- hsa-miR-6813-3p
- hsa-miR-374c-3p
- hsa-miR-6755-3p
- hsa-miR-432-3p
- hsa-miR-3133
- hsa-miR-4307
- hsa-miR-3613-3p
- hsa-miR-610
- hsa-miR-6750-3p
- hsa-miR-3189-3p
- hsa-miR-5699-3p
- hsa-miR-24-3p
- hsa-miR-6895-3p
- hsa-miR-130a-3p
- hsa-miR-548x-5p
- hsa-miR-6733-5p
- hsa-miR-4744
- hsa-miR-4284
- hsa-miR-7844-5p
- hsa-miR-10a-5p
- hsa-miR-513b-5p
- hsa-miR-1276
- hsa-miR-6507-3p
- hsa-miR-34a-5p
- hsa-miR-6849-3p
- hsa-miR-1193
- hsa-miR-302a-3p
- hsa-miR-4684-5p
- hsa-miR-593-3p
- hsa-miR-375-3p
- hsa-miR-302d-3p
- hsa-miR-548g-5p
- hsa-miR-6736-3p
- hsa-miR-376c-3p
- hsa-miR-33a-3p
- hsa-miR-5692a
- hsa-miR-519c-3p
- hsa-miR-548f-5p
- hsa-miR-205-5p
- hsa-miR-4694-5p
- hsa-miR-548aw
- hsa-miR-580-5p
- hsa-miR-5681a
- hsa-miR-17-5p
- hsa-miR-8057
- hsa-miR-192-5p
- hsa-miR-3926
- hsa-miR-302b-3p
- hsa-miR-4294
- hsa-miR-301a-3p
- hsa-miR-6739-5p
- hsa-miR-1226-3p
- hsa-miR-4421
- hsa-miR-1468-3p
- hsa-miR-148a-5p
- hsa-miR-27b-3p
- hsa-miR-548aj-5p
- hsa-miR-1-3p
- hsa-miR-125b-2-3p
- hsa-miR-6732-3p
- hsa-miR-32-5p
- hsa-miR-373-3p
- hsa-miR-411-5p
- hsa-miR-6504-3p
- hsa-miR-519a-3p
- hsa-miR-4725-3p
- hsa-miR-520e-3p
- hsa-miR-454-3p
- hsa-miR-372-3p
- hsa-miR-4271
- hsa-miR-6780b-5p
- hsa-miR-4668-5p
- hsa-miR-520a-3p
- hsa-miR-92a-3p
- hsa-miR-2110
- hsa-miR-877-5p
- hsa-miR-4448
- hsa-miR-4714-3p
- hsa-miR-1283
- hsa-miR-16-5p
- hsa-miR-3134
- hsa-miR-4309
- hsa-miR-3666
- hsa-miR-520d-3p
- hsa-miR-520b-3p
- hsa-miR-4719
- hsa-miR-641
